Gene set: HP_ISOMERISM
Species: Homo sapiens
Database: MSigDB 2026.2.Hs, Human Phenotype Ontology
Description: Isomerism. Isomerism in the context of the congenitally malformed heart is defined as a situation where some paired structures on opposite sides of the left-right axis of the body are, in morphologic terms, symmetrical mirror images of each other. [PMID:21731561]
Exact source: HP:0031853

Members (10):
- CFC1 (cryptic, EGF-CFC family member 1)
- CIROP (ciliated left-right organizer metallopeptidase)
- CIROZ (ciliated left-right organizer protein containing ZP-N domains)
- DAND5 (DAN domain BMP antagonist family member 5)
- DNAH9 (dynein axonemal heavy chain 9)
- GDF1 (growth differentiation factor 1)
- NODAL (nodal growth differentiation factor)
- SMAD2 (SMAD family member 2)
- SOX17 (SRY-box transcription factor 17)
- ZIC3 (Zic family zinc finger 3)
